SETD1A (SET domain containing 1A, histone lysine methyltransferase)
Homo sapiens, TFLink, small- and large-scale evidence

Targets (1351):
AAR2, AARSD1, AASDH, ABCB9, ABHD12, ABHD13, ABHD16A, ABRAXAS2, ABT1, ACBD5, ACOT8, ACOX3, ACTMAP, ACTR10, ACYP1, ADD2, ADHFE1, ADPRS, AHSP, AK2, AKAP3, AKAP8L, AKT2, ALAD, ALG1,
ALG10, ALG10B, ALG12, ALG5, ALG9, ALKBH1, AMBRA1, AMDHD2, ANAPC5, ANAPC7, ANGEL2, ANKHD1, ANKHD1-EIF4EBP3, ANKMY1, ANKRA2, ANKRD13A, ANKRD17, ANKRD40, ANKRD54, ANKZF1, ANO10, ANXA2R, AP1AR, AP1G1, AP3B1,
AP5M1, AQR, AREL1, ARHGAP1, ARHGAP11B, ARHGAP19, ARHGEF7, ARID1A, ARID3B, ARID4A, ARL2BP, ARL5A, ARL6IP5, ARL6IP6, ARL8B, ARMC1, ARMC8, ARMH4, ARPC4, ARPC4-TTLL3, ATAD3A, ATF6, ATF7, ATF7-NPFF, ATG13,
ATG3, ATG5, ATG7, ATG9A, ATP13A4, ATP5F1A, ATP5PF, ATP6V0D1, ATPSCKMT, ATR, ATXN1L, ATXN7L1, ATXN7L2, AURKA, AURKAIP1, BAD, BAG5, BANF1, BAX, BAZ2A, BBS12, BBS9, BCKDHA, BCL6, BECN1,
BLOC1S1, BLOC1S6, BNIP1, BNIP2, BOD1, BOD1L1, BORCS7, BORCS7-ASMT, BORCS8, BRPF1, BRWD3, BSCL2, BSDC1, BTBD10, BTRC, BUD13, BUD23, BUD31, C10orf143, C12orf43, C17orf100, C18orf21, C19orf47, C19orf48P, C1D,
C1orf159, C2orf42, C5orf34, C8orf33, C8orf44, C9orf43, C9orf72, CA1, CACTIN, CALM1, CALM2, CALM3, CAMTA1, CAP1, CARINH, CASC3, CAST, CATSPERD, CBFB, CBR4, CCAR1, CCAR2, CCDC107, CCDC12, CCDC174,
CCDC18, CCDC59, CCDC77, CCDC97, CCND3, CCNT2, CCRL2, CCT4, CCT5, CCT7, CCT8, CDC123, CDC14A, CDC23, CDC27, CDC40, CDC42BPA, CDC73, CDCA5, CDHR3, CDK1, CDK13, CDK5, CDK5RAP1, CDK5RAP2,
CDKAL1, CDKL3, CENPBD1P, CENPL, CENPM, CENPU, CEP120, CEP162, CEP350, CERT1, CES2, CFAP418, CHCHD2, CHCHD5, CHD8, CHLSN, CHMP4B, CIAO2A, CIAO2B, CINP, CIPC, CIRSR, CISH, CLASRP, CLCN3,
CLCN5, CLHC1, CLP1, CLPB, CLPX, CMTR2, CNOT1, CNOT2, CNOT6, CNOT7, COA5, COA6, COA8, COG2, COG4, COG5, COIL, COMMD1, COMMD3, COMMD3-BMI1, COMMD9, COPS4, COPS7A, COPS7B, COPS8,
COQ4, COQ7, COX16, COX17, COX7A2, CPD, CPSF7, CRACD, CREB3L4, CRELD2, CRYZ, CRYZL1, CS, CSNK2A1, CSTF1, CSTF2T, CSTF3, CTNNBL1, CTR9, CTSB, CUEDC2, CUL2, CUL9, CWC27, CWF19L1,
CXXC1, CYB5B, CYB5R4, CYP46A1, DAP3, DARS1, DAXX, DCAF1, DCAF13, DCAKD, DCLRE1A, DCP1A, DCP1B, DCPH1, DCTN6, DCUN1D3, DDA1, DDB2, DDRGK1, DDX1, DDX19A, DDX23, DDX25, DDX41, DDX50,
DEDD, DENR, DEPDC5, DERL2, DESI2, DGKA, DHODH, DHPS, DHRS1, DHX16, DHX30, DHX32, DHX35, DIDO1, DLG2, DLGAP4, DNAAF10, DNAAF19, DNAI4, DNAJA2, DNAJB11, DNAJB12, DNAJC11, DNAJC14, DNAJC19,
DNAJC30, DNAJC7, DNAL1, DNLZ, DNM1L, DNM2, DOHH, DPCD, DPH1, DPH3, DPP9, DRC3, DRC4, DRG2, DSN1, DSTYK, DTD1, DUS2, DUS3L, DUS4L, DYNC1I2, DYNLT2, DZANK1, E2F2, E2F3,
E2F4, E2F6, E2F8, E4F1, ECD, ECSIT, EED, EEF1B2, EEF1E1, EEF1E1-BLOC1S5, EEFSEC, EFCAB14, EFCAB7, EFTUD2, EID3, EIF1AD, EIF2S3, EIF3F, EIF4A1, ELAC2, ELOB, EMC7, EMG1, ENDOV, ENPP3,
ENPP4, ENY2, EPS8, ERCC1, ERCC5, ERG28, ERGIC2, ERI1, ERI2, ERMARD, ERP44, ERVK3-1, ESF1, ESPL1, ESYT1, ETFBKMT, EVI5L, EWSR1, EXOC5, EXOSC5, EXOSC6, EXOSC8, FAAP100, FAM114A2, FAM124B,
FAM133B, FAM135A, FAM149B1, FAM162A, FAM177A1, FAM187A, FAM216A, FAM228B, FAM234A, FAM32A, FAM50B, FANCD2, FANCM, FANK1, FARS2, FARSA, FASTK, FASTKD1, FASTKD4, FAU, FBXL18, FBXO15, FBXO5, FBXW7, FCF1,
FDPS, FEM1A, FIZ1, FKBP14, FKBP3, FLAD1, FNBP1, FOXJ3, FOXRED1, FRG1, FUZ, G6PD, GABPA, GANC, GAR1, GART, GBA1, GBF1, GCA, GCDH, GCN1, GEMIN5, GFM2, GFOD1, GGA1,
GGNBP2, GID8, GLE1, GLT8D2, GMFB, GNL3, GOLGA3, GOT1, GPAM, GPBP1L1, GPN3, GPR108, GPR137, GPS1, GRIPAP1, GRWD1, GSTCD, GTF2F1, GTF2H1, GTF3C3, GTPBP10, GUCD1, H4C1, HACD3, HADHA,
HADHB, HARBI1, HASPIN, HAVCR2, HAX1, HCFC2, HDAC1, HDAC6, HDGF, HDGFL2, HEATR1, HEATR6, HELB, HELZ, HEMGN, HEXD, HEXIM1, HIBADH, HMBS, HMG20A, HMGXB4, HMOX1, HNRNPF, HOMER2, HPS4,
HPS5, HS1BP3, HS2ST1, HSD11B1L, HSF2BP, HSPA13, HSPA9, ICAM5, IDH3B, IFIH1, IFT38, IFT74, IGHMBP2, IKBKG, IKZF4, IL23A, IMP3, IMP4, IMPACT, INO80, INO80B, INO80B-WBP1, INTS12, INTS2, INVS,
IP6K2, IPPK, IRAK4, IRF9, IST1, ISY1, ITFG2, ITGA7, ITGAE, ITGB3BP, ITK, ITSN1, IWS1, IZUMO1, JRK, KARS1, KAT5, KAT6A, KAT6B, KAT8, KATNA1, KBTBD7, KCTD10, KCTD5, KDM1A,
KDM5A, KDM5C, KEL, KIAA0319L, KIAA0586, KIAA0753, KIAA1143, KIAA1586, KIAA2013, KIF15, KIF16B, KIF18B, KIF9, KLC4, KLHDC10, KLHDC3, KLHL18, KLHL22, KLHL7, KMT2A, KMT5B, KNL1, KPNA5, KPNA6, KRR1,
KYAT1, LACTB, LAMP1, LAMTOR5, LANCL2, LARP4, LARP7, LARS1, LARS2, LAS1L, LBH, LBHD1, LEMD2, LETMD1, LIG4, LINS1, LMBR1, LMNB1, LMNB2, LONP1, LRIG1, LRPPRC, LRRC28, LRRC40, LRRC41,
LRRC8A, LSG1, LSM5, LTN1, LTO1, LYRM1, LYRM4, LYSMD1, LZIC, MAD2L1BP, MAF1, MAN2C1, MANBAL, MAP3K11, MAP3K7, MAP4K2, MAPK14, MAPKAPK3, MAPKAPK5, MAPKBP1, MARCHF2, MASP2, MASTL, MAZ, MCL1,
MCM8, MCMBP, MCRS1, MDH1, MDN1, MEA1, MED15, MED18, MED23, MED24, MED26, MED27, MED30, MED31, MED6, MED7, MED9, MEF2B, METTL25, METTL2B, METTL3, METTL9, MFAP3, MFAP3L, MIA3,
MICB, MICOS13, MICU1, MICU2, MIS12, MIX23, MKKS, MKLN1, MLST8, MMADHC, MORF4L1, MPDU1, MPPE1, MPV17, MRFAP1, MRFAP1L1, MRPL1, MRPL16, MRPL2, MRPL21, MRPL22, MRPL28, MRPL35, MRPL36, MRPL39,
MRPL4, MRPL44, MRPL48, MRPL49, MRPL51, MRPL57, MRPL58, MRPS10, MRPS15, MRPS16, MRPS23, MRPS27, MRPS28, MRPS30, MRPS33, MRPS35, MRTFA, MSANTD4, MSL2, MTCH1, MTERF4, MTF2, MTIF3, MTLN, MTMR10,
MTMR9, MTO1, MTOR, MUTYH, MYBL1, MZT2B, NAA15, NAGK, NAGPA, NAPG, NAV2, NBAS, NCAPD2, NCBP2, NCBP2AS2, NCDN, NCOA5, NDUFA7, NDUFA9, NDUFAB1, NDUFAF1, NDUFAF5, NDUFAF8, NDUFC1, NDUFC2,
NDUFC2-KCTD14, NDUFS1, NDUFS2, NDUFS4, NDUFS6, NDUFS7, NECAP1, NECAP2, NELFA, NFE2, NFKBIB, NFX1, NFXL1, NHLRC2, NIPA2, NKIRAS2, NLGN2, NLK, NMNAT1, NMT1, NOC2L, NOL6, NOLC1, NOM1, NOP16,
NOP58, NOP9, NPW, NR1H2, NRAS, NSA2, NSRP1, NUBP1, NUBPL, NUCB1, NUCKS1, NUDC, NUDCD1, NUDCD3, NUDT2, NUDT5, NUDT9, NUMB, NUP107, NUP133, NUP155, NUP205, NUP43, NUP54, NUP58,
NUP85, NUP93, NXT2, OBI1, ODR4, OGFOD2, OGFOD3, OPA1, OTUB1, OXNAD1, PABIR1, PAFAH2, PAK1, PAN2, PARP2, PARS2, PATL1, PAXBP1, PBRM1, PCBP1, PCBP2, PCLAF, PCNX3, PCYT1A, PDAP1,
PDCL, PDE6D, PEAK1, PES1, PEX11B, PEX14, PEX19, PEX26, PFDN4, PGBD4, PHB1, PHB2, PHF14, PHF23, PHF8, PHIP, PI4KB, PIDD1, PIGB, PIGBOS1, PIGK, PIN4, PIP4K2B, PISD, PITHD1,
PKNOX1, PLAA, PLD3, PLEKHA8, PLOD3, PLRG1, PMEL, PNISR, PNN, PNO1, PNPLA4, PNPT1, POLDIP2, POLE3, POLK, POLL, POLR1G, POLR2I, POLR2J3, POLR2K, POLR2L, POLR2M, POLR3A, POLR3D, POLR3F,
POM121, POMP, PPIL1, PPIL4, PPP1R12C, PPP1R13L, PPP1R37, PPP1R8, PPP2R3B, PPP2R3C, PPP2R5C, PPP3CB, PPP4R3A, PPP4R3B, PPP5D1P, PRCC, PRKAB2, PRKRIP1, PRORP, PRPF40A, PRPF40B, PSCA, PSKH1, PSMA3, PSMB5,
PSMC3, PSMC4, PSMC6, PSMD1, PSMD11, PSMD13, PSMD3, PSMD7, PSMD9, PSME3, PTCD2, PTGES2, PTGS1, PTK2B, PUF60, PUM3, PUS3, PUS7L, PYCR3, PYM1, QRSL1, R3HCC1, RAB21, RAB27A, RAB2B,
RAB5B, RABAC1, RABEP2, RABGGTB, RAD51AP2, RAD52, RALGAPA1, RAMAC, RANBP1, RANBP6, RANGAP1, RAP2A, RBBP5, RBM12B, RBM25, RBM26, RBM27, RBM28, RBM42, RBM8A, RBSN, RCE1, RDH10, RECQL5, RERE,
REXO1, RFNG, RFT1, RFX1, RFX5, RFXANK, RHBDD3, RHOF, RIOK2, RLF, RMC1, RMDN1, RMND1, RNASEH1, RNF141, RNF167, RNF220, RPIA, RPL17, RPL17-C18orf32, RPL18, RPL21, RPL22, RPL22L1, RPL24,
RPL26, RPL27, RPL27A, RPL29, RPL3, RPL30, RPL36, RPL37, RPL41, RPL7, RPL7L1, RPLP2, RPN1, RPP30, RPS10, RPS12, RPS13, RPS15, RPS15A, RPS16, RPS18, RPS27A, RPS28, RPS3, RPS7,
RPS8, RPTOR, RRP1B, RSAD1, RSL24D1, RSRC2, RTCB, RTF1, RTN4IP1, RTTN, RUNX1T1, RWDD1, RXRB, S100A4, S100PBP, SAP30BP, SAR1B, SART1, SART3, SBF2, SBNO1, SCAF1, SCAF4, SCAMP1, SCNM1,
SCRN3, SDF2L1, SDHAF2, SDHB, SEC13, SEC23B, SECISBP2, SELENOF, SENP3, SEPTIN7, SETD1A, SETD1B, SETDB1, SF1, SF3A3, SF3B3, SF3B6, SFSWAP, SGF29, SGO1, SH2B1, SH3BP5L, SHARPIN, SHKBP1, SIPA1L3,
SIRT2, SIRT3, SKA3, SLC15A4, SLC18B1, SLC25A11, SLC25A17, SLC25A26, SLC25A28, SLC25A3, SLC25A32, SLC25A37, SLC25A44, SLC25A53, SLC30A6, SLC35A5, SLC35B1, SLC35E1, SLC38A6, SLC39A3, SLC39A7, SLC3A2, SLC4A1AP, SLC4A2, SLC66A2,
SLC71A1, SLC7A1, SLIRP, SLMAP, SLX4IP, SMAD6, SMARCD2, SMC2, SMG7, SMIM13, SMIM14, SMIM26, SMIM7, SMPD4, SMYD3, SNAPC2, SNAPC5, SNF8, SNRNP27, SNRPA, SNRPA1, SNRPB, SNRPB2, SNRPC, SNRPD3,
SNRPF, SNRPG, SNX1, SP2, SP7, SPAG4, SPAG7, SPAG9, SPHK2, SPPL2A, SPRED2, SPTLC1, SRCAP, SREK1IP1, SRFBP1, SRP72, SRPRA, SRRD, SRSF10, SRSF11, SRSF3, SSB, SSBP1, SSR1, SSU72,
ST13, STAM, STAMBP, STAP2, STARD7, STK40, STRADB, STRAP, STRIP1, STX18, SUCLG1, SUPT16H, SUPT4H1, SUPT5H, SUPT7L, SUPV3L1, SURF1, SURF2, SUSD6, SUV39H1, SYNJ1, SYS1, SYS1-DBNDD2, SZRD1, TACO1,
TADA3, TAF1A, TAF5, TAF8, TAFA2, TAMM41, TARDBP, TARS1, TBC1D31, TBCB, TBCCD1, TBL1X, TBL3, TCEA1, TCEANC2, TCERG1, TCHP, TECPR2, TENT5A, TEPSIN, TERF2, TERF2IP, TEX30, TFAP2A, TGIF1,
THOC1, THUMPD1, TIA1, TIAL1, TIMM10, TIMM21, TIMM22, TIMM44, TIMM9, TIPIN, TIPRL, TLN2, TM2D1, TMA16, TMBIM1, TMBIM4, TMCC2, TMED10, TMED2, TMEM126B, TMEM128, TMEM14B, TMEM160, TMEM167A, TMEM167B,
TMEM183A, TMEM222, TMEM230, TMEM237, TMEM242, TMEM245, TMEM256, TMEM256-PLSCR3, TMEM38A, TMEM39A, TMEM41A, TMEM41B, TMEM59, TMEM69, TMEM87A, TMEM9B, TMUB2, TNPO1, TNPO2, TOE1, TOM1L2, TOMM22, TOMM6, TOR1A, TOR1AIP1,
TOX4, TPR, TPRKB, TPX2, TRAK2, TRDMT1, TRIM35, TRIM56, TRIM62, TRIP10, TRIP11, TRIP4, TRIR, TRMT1, TRMT2A, TRMT44, TRMT5, TRMT6, TRMT61B, TRUB2, TSFM, TSLIG2, TSLIG3B, TSN, TSPAN31,
TSPAN4, TSPO2, TSR2, TTBK1, TTC23, TTC32, TTF2, TTLL5, TUBGCP6, TUFM, TUT1, TXNDC17, TXNL1, TXNRD2, TYW1, TYW3, U2SURP, UBAP2, UBC, UBE2B, UBE2I, UBE2J2, UBE3B, UBL3, UBR2,
UBR4, UBXN1, UCKL1, UNC50, UPK3BL1, UQCC3, UQCRC2, UQCRH, URM1, USF3, USP14, USP15, USP16, USP18, USP30, UTP11, UTP15, UTP3, UXT, VAMP3, VCPIP1, VCPKMT, VDAC2, VEZF1, VGF,
VIRMA, VMA12, VMA22, VPS13B, VPS33A, VPS35L, VPS37A, VPS4B, VPS50, VPS52, VRK1, WARS2, WASF1, WDPCP, WDR37, WDR43, WDR70, WDR75, WDR76, WDR83, WDR83OS, WDR87, WDR89, XPNPEP3, XPO6,
XRCC4, XRCC5, YARS1, YARS2, YJU2, YME1L1, YPEL4, YTHDC1, YTHDF2, YY1AP1, ZBTB3, ZBTB35, ZBTB37, ZBTB40, ZBTB43, ZC2HC1C, ZC3H10, ZC3H13, ZCCHC7, ZDHHC12, ZFAND1, ZFAT, ZFP36L1, ZFPL1, ZFYVE1,
ZGRF1, ZMYM2, ZNF146, ZNF148, ZNF160, ZNF219, ZNF225, ZNF226, ZNF25, ZNF251, ZNF267, ZNF302, ZNF324B, ZNF331, ZNF350, ZNF383, ZNF384, ZNF408, ZNF414, ZNF451, ZNF501, ZNF507, ZNF510, ZNF518A, ZNF524,
ZNF564, ZNF565, ZNF585A, ZNF585B, ZNF586, ZNF596, ZNF598, ZNF646, ZNF668, ZNF689, ZNF709, ZNF718, ZNF724, ZNF736, ZNF787, ZNF790, ZNF83, ZNF839, ZNHIT1, ZNHIT6, ZSCAN12, ZSWIM3, ZSWIM4, ZSWIM8, ZW10,
ZZZ3
